Gene list: CEPHALOCHROMIN
Species: Homo sapiens
Database: Harmonizome dataset DGIdb Drug Targets 2026
Link: https://dgidb.org/results?searchType=drug&searchTerms=CEPHALOCHROMIN
Set type: drug
Association: protein-drug associations by data aggregation and curation
Measurement: association by data aggregation

Genes (18):
ALPI, ALPG, ALPL, L3MBTL1, TARDBP, RECQL, POLH, POLB, PLK1, FEN1, USP1, POLI, KDM4E, BAZ2B, IDH1, KDM4A, GMNN, NFE2L2
